microRNA set: UUAUCAG
Species: Sus scrofa
Database: miEAA, miRBase Seed family mature

microRNAs (2):
ssc-miR-374a-3p ssc-miR-374b-3p
